3',5'-cyclic-AMP phosphodiesterase activity
Candida tropicalis MYA-3404, Gene Ontology annotations

Catalysis of the reaction: 3',5'-cyclic AMP + H2O = AMP + H+.

Identifier: GO:0004115
Synonyms: 3',5' cAMP-specific phosphodiesterase activity; 3',5'-cAMP-specific phosphodiesterase activity; 3',5'-cyclic-AMP-specific phosphodiesterase activity; adenosine 3',5'-cyclophosphate-specific phosphodiesterase activity; cAMP-specific phosphodiesterase activity; cyclic AMP-specific phosphodiesterase activity
Parent terms: is a 3',5'-cyclic-nucleotide phosphodiesterase activity
Aspect: molecular function
Evidence codes: IEA electronic annotation

Genes annotated directly (2):
- PDE1 (3',5'-cyclic-nucleotide phosphodiesterase PDE1): enables, IEA
- PDE2 (3',5'-cyclic-nucleotide phosphodiesterase): enables, IEA
